Organism: Homo sapiens
Source: Harmonizome dataset HMDB Metabolites of Enzymes
Set type: metabolite
Association: protein-metabolite associations by manual literature curation
Measurement: association by literature curation

Genes (34):
- APOA1 (apolipoprotein A1)
- APOA4 (apolipoprotein A4)
- APOA5 (apolipoprotein A5)
- APOB (apolipoprotein B)
- APOC3 (apolipoprotein C3)
- APOE (apolipoprotein E)
- CD36 (CD36 molecule (CD36 blood group))
- CEL (carboxyl ester lipase)
- CES1 (carboxylesterase 1)
- CETP (cholesteryl ester transfer protein)
- CPT1A (carnitine palmitoyltransferase 1A)
- CPT1B (carnitine palmitoyltransferase 1B)
- CPT2 (carnitine palmitoyltransferase 2)
- DGAT1 (diacylglycerol O-acyltransferase 1)
- DGAT2 (diacylglycerol O-acyltransferase 2)
- LIPA (lipase A, lysosomal acid type)
- LIPC (lipase C, hepatic type)
- LIPE (lipase E, hormone sensitive type)
- LIPF (lipase F, gastric type)
- LIPG (lipase G, endothelial type)
- LPL (lipoprotein lipase)
- MGLL (monoglyceride lipase)
- MOGAT1 (monoacylglycerol O-acyltransferase 1)
- MOGAT2 (monoacylglycerol O-acyltransferase 2)
- MOGAT3 (monoacylglycerol O-acyltransferase 3)
- MTTP (microsomal triglyceride transfer protein)
- P4HB (prolyl 4-hydroxylase subunit beta)
- PLB1 (phospholipase B1)
- PNLIP (pancreatic lipase)
- PNLIPRP1 (pancreatic lipase related protein 1)
- PNLIPRP2 (pancreatic lipase related protein 2 (gene/pseudogene))
- PNPLA3 (patatin like domain 3, 1-acylglycerol-3-phosphate O-acyltransferase)
- PNPLA4 (patatin like domain 4, phospholipase and triacylglycerol lipase)
- SLC27A1 (solute carrier family 27 member 1)

Set: TG(20:3(5Z,8Z,11Z)/24:1(15Z)/20:2n6)
Link: http://www.hmdb.ca/metabolites/HMDB51126
